# midbrain morphogenesis

Organism: Danio rerio
Source: Gene Ontology annotations
Aspect: biological process
Evidence codes: IMP mutant phenotype

The developmental process by which a midbrain is generated and organized.

Genes annotated directly (2):
- mast3a (microtubule associated serine/threonine kinase 3a): acts upstream of or within, IMP PMID:35095415
- mast3b (microtubule associated serine/threonine kinase 3b): acts upstream of or within, IMP PMID:35095415

Identifier: GO:1904693
Parent terms: is a anatomical structure morphogenesis; part of midbrain development; part of brain morphogenesis
